Organism: Homo sapiens
Source: Enrichr library Reactome 2022
Set type: genes taking part in a curated pathway
Resource: https://reactome.org/download-data

Genes (43):
KIR3DS1, PLCG1, SYK, KIR2DS4, BTK, B2M, LCP2, GRB2, NCR2, KLRC2, FYN, LCK, SPNS1, KIR2DS5, PLCG2, TREM2, HLA-E, HLA-B, PIK3R2, SOS1, PIK3R1, SHC1, SIGLEC16, VAV2, SIGLEC14,
CLEC5A, CD300E, PIK3CA, TYROBP, NRAS, KIR2DS2, SIRPB1, KLRD1, GRAP2, RNASE1, CD300LB, KLRK1, HLA-C, TREM1, VAV3, PIK3CB, SIGLEC15, HRAS

Gene list: DAP12 Interactions R-HSA-2172127
